# iron-sulfur cluster assembly complex

Organism: Mus musculus
Source: Gene Ontology annotations
Aspect: cellular component
Evidence codes: IEA electronic annotation; ISO sequence orthology; NAS non-traceable author statement

A protein complex capable of assembling an iron-sulfur (Fe-S) cluster.

Genes annotated directly (6):
- Fdx2 (ferredoxin 2): part of, NAS PMID:29097656
- Fxn (frataxin): part of, NAS PMID:29097656
- Iscu (iron-sulfur cluster assembly enzyme): part of, NAS PMID:29097656
- Lyrm4 (LYR motif containing 4): part of, NAS PMID:29097656
- Ndufab1 (NADH:ubiquinone oxidoreductase subunit AB1): part of, NAS PMID:29097656
- Nfs1 (nitrogen fixation gene 1 (S. cerevisiae)): part of, NAS PMID:29097656

Genes annotated directly: part of, IEA; ISO (6):
- Bola1 (bolA family member 1)
- Nubp2 (nucleotide binding protein 2)
- Nubp1 (nucleotide binding protein 1)
- Isca2 (iron-sulfur cluster assembly 2)
- Iba57 (IBA57 iron-sulfur cluster assembly factor)
- Glrx5 (glutaredoxin 5)

Genes annotated directly: part of, ISO (5):
AK157302, Bola2, Bola3, Glrx3, Isca1

Further genes annotated to more specific terms (7):
Ciao1 Ciao2a Ciao2b Ciao3 Ciapin1 Mms19 Ndor1

Identifier: GO:1990229
Parent terms: is a protein-containing complex; part of cytoplasm
Child terms with annotated genes: cytosolic [4Fe-4S] assembly targeting complex (7); mitochondrial [2Fe-2S] assembly complex (5); mitochondrial [4Fe-4S] assembly complex (3)
